Organism: Mus musculus
Source: Enrichr library MGI Mammalian Phenotype Level 4 2024
Set type: genes associated with a phenotype
Resource: http://www.informatics.jax.org/

Genes (12):
Vps13a, Erc2, Kcnj6, Atp1a2, Ddc, Slc18a2, Dao, Pah, Aspa, Mecp2, Spr, Grid2

Gene set: Abnormal Synaptic Neurotransmitter Level MP:0002204
